Organism: Homo sapiens
Source: Enrichr library Pfam Domains 2019
Set type: genes whose proteins contain a domain or belong to a family
Resource: https://pfam.xfam.org/

Genes (9):
PIWIL2 AGO3 PIWIL4 AGO1 AGO2 PIWIL1 PIWIL3 DICER1 AGO4

Set: PAZ
